# Cylindroma

Organism: Homo sapiens
Source: Human Phenotype Ontology gene annotations

A benign skin adnexal tumor of eccrine differentiation.

Genes with this phenotype in their diseases (1):
- CYLD (CYLD lysine 63 deubiquitinase): trichoepithelioma, multiple familial, 1 (OMIM:601606, 1/13)

Identifier: HP:0031024
Parent terms: is a Skin appendage neoplasm
